Phenotype: Abnormal ossification involving the femoral head and neck
Species: Homo sapiens
Database: Human Phenotype Ontology gene annotations
Identifier: HP:0009107
Parent terms: is a Abnormal enchondral ossification; is a Abnormal femoral neck/head morphology
Child terms with annotated genes: Multicentric ossification of proximal femoral epiphyses (1); Early ossification of capital femoral epiphyses (2); Delayed proximal femoral epiphyseal ossification (18); Delayed femoral head ossification (3); Multicentric femoral head ossification (1)

Genes with this phenotype in their diseases (4):
- ARSL (arylsulfatase L): Brachytelephalangic chondrodysplasia punctata (ORPHA:79345, occasional)
- COMP (cartilage oligomeric matrix protein): Pseudoachondroplasia (ORPHA:750, occasional)
- FLNB (filamin B): Atelosteogenesis type I (ORPHA:1190, frequent)
- UFSP2 (UFM1 specific peptidase 2): Hip dysplasia, Beukes type (ORPHA:2114, very frequent)

Further genes annotated to more specific terms (23):
B3GALT6 COL2A1 CSPP1 DUOX2 DUOXA2 DYM HESX1 IYD KIAA0586 LHX3 LHX4 MATN3 MIR140 POU1F1 PROP1 RNU4ATAC SLC13A1 SLC26A2 SLC5A5 TG TPO TSHB TSHR
